positive regulation of adaptive immune response
Rattus norvegicus, Gene Ontology annotations

Any process that activates or increases the frequency, rate, or extent of an adaptive immune response.

Identifier: GO:0002821
Synonyms: up regulation of adaptive immune response; up-regulation of adaptive immune response; upregulation of adaptive immune response
Parent terms: is a regulation of adaptive immune response; is a positive regulation of immune response
Regulates: positively regulates adaptive immune response
Child terms with annotated genes: positive regulation of adaptive immune response based on somatic recombination of immune receptors built from immunoglobulin superfamily domains (142); positive regulation of adaptive immune memory response (1)
Aspect: biological process
Evidence codes: IBA biological aspect of ancestor; IEA electronic annotation; ISO sequence orthology; ISS sequence or structural similarity

Genes annotated directly (4):
- Akirin2 (akirin 2): involved in, ISS; ISO
- Fadd (Fas associated via death domain): involved in, ISS; IEA; ISO
- Pycard (PYD and CARD domain containing): involved in, IEA; ISO
- Sash3 (SAM and SH3 domain containing 3): acts upstream of or within, ISO | involved in, IBA

Genes annotated directly: involved in, ISO (4):
Eif2ak4, Il6st, Sirt1, Skap1

Further genes annotated to more specific terms (140):
Shld3 Pms2 Slc22a13 Il18 Mad2l2 RT1-M1-5 Xcl1 Btk Mlh1 Sectm1a Msh2 Fzd5 Tfrc RT1-Db1 Hspa1b LOC120093164 Nod2 C3 Tap2 RT1-DMa Igg-2a Il1b Ccr2 Tnfsf13b Slc11a1
B2m Cyrib LOC134481532 Hmces Nlrp3 Fcer2 RT1-Da Gata3 Il12b RT1-A1 Gimap5 Lta Raet1l Map3k7 Hpx Il1r1 Shld2 Fcgr2a Klhl22 Il12rb1 Zbtb1 Stx7 Cd55 RT1-M6-2 Mr1
Il4 Stat6 Cd40 Tnf Hspa1a Clcf1 Ripk2 Il6 Il27ra Cd28 Foxp3 Nectin2 Kmt5c Fcer1g Clec4a Card9 Dennd1b Kmt5b Pagr1 Raet1ll1 Il12a Tbx21 Azgp1 Atad5 Fcgr1a
Il18r1 Nlrp10 Cd7 RT1-CE16 Fcer1a Prkcq RT1-A Shld1 C10h17orf99 Paxip1 Cd1d1 Nfkbid Ptprc Clec7a Hspa8 H2-m10.6l Fbxo38 Tp53bp1 H60al Pvr Brd2 Traf2 Arid5a Tgfb1 Traf6
Ep300 Slamf1 Nfkbiz Mir326 Trem2 Tnfrsf13c Sectm1b Igh-6 P2rx7 Cd4 Tnfsf4 Ifng Prkaa1 Prkcz Tnfsf13 Opa1 Nmur1 Nsd2 Rsad2 Cd226 Zp3 Il23a Nmu Rif1 Il2
Malt1 Ada Exosc3 Brd4 RT1-M2 RT1-CE5 Mir301a RT1-A2 Cd24 Pla2g4a Ywhag Exosc6 Hspd1 Il23r Cd81
